GOCC_MANCHETTE
Homo sapiens, MSigDB 2026.2.Hs, GO cellular component

manchette

Exact source: GO:0002177

Members (24):
- MEIG1 (meiosis/spermiogenesis associated 1)
- SPMIP6 (sperm microtubule inner protein 6)
- PACRG (parkin coregulated)
- TMCO5A (transmembrane and coiled-coil domains 5A)
- IFT20 (intraflagellar transport 20)
- CCDC181 (coiled-coil domain containing 181)
- STRBP (spermatid perinuclear RNA binding protein)
- RIMBP3 (RIMS binding protein 3)
- LZTFL1 (leucine zipper transcription factor like 1)
- STK33 (serine/threonine kinase 33)
- DNAI1 (dynein axonemal intermediate chain 1)
- RIMBP3C (RIMS binding protein 3C)
- RIMBP3B (RIMS binding protein 3B)
- LRGUK (leucine rich repeats and guanylate kinase domain containing)
- IFT88 (intraflagellar transport 88)
- ODF1 (outer dense fiber of sperm tails 1)
- SPEF2 (sperm flagellar and cilia associated 2)
- PPP1R42 (protein phosphatase 1 regulatory subunit 42)
- DRC9 (dynein regulatory complex subunit 9)
- SPAG17 (sperm associated antigen 17)
- SNAPIN (SNAP associated protein)
- CCDC42 (coiled-coil domain containing 42)
- CFAP53 (cilia and flagella associated protein 53)
- CFAP221 (cilia and flagella associated protein 221)
